# Macrophage Lung Mouse

Organism: Mus musculus
Source: Enrichr library CellMarker 2024
Set type: marker genes of a cell type
Resource: http://bio-bigdata.hrbmu.edu.cn/CellMarker/

Genes (23):
- Apoe (apolipoprotein E)
- Arg1 (arginase, liver)
- Ccl2 (C-C motif chemokine ligand 2)
- Ccl7 (C-C motif chemokine ligand 7)
- Cd200r1 (CD200 receptor 1)
- Cd68 (CD68 antigen)
- Csf1r (colony stimulating factor 1 receptor)
- Csf2 (colony stimulating factor 2 (granulocyte-macrophage))
- Csf3r (colony stimulating factor 3 receptor)
- Fabp1 (fatty acid binding protein 1, liver)
- FCGR1A
- Fcgr2b (Fc receptor, IgG, low affinity IIb)
- Fcgr4 (Fc receptor, IgG, low affinity IV)
- Igf1 (insulin-like growth factor 1)
- Il6 (interleukin 6)
- Lgals3 (lectin, galactose binding, soluble 3)
- Mafb (MAF bZIP transcription factor B)
- Marco (macrophage receptor with collagenous structure)
- Mmp12 (matrix metallopeptidase 12)
- Mrc1 (mannose receptor, C type 1)
- Nos2 (nitric oxide synthase 2, inducible)
- Spp1 (secreted phosphoprotein 1)
- Tlr4 (toll-like receptor 4)
